Organism: Candidozyma auris
Source: Gene Ontology annotations
Aspect: molecular function
Evidence codes: IEA electronic annotation

Genes annotated directly: enables, IEA (4):
- B9J08_003972
- GPA2 (guanine nucleotide-binding protein subunit alpha)
- CJI97_002688
- CJI97_004051

Further genes annotated to more specific terms (144):
B9J08_000082, B9J08_000098, B9J08_000187, B9J08_000213, B9J08_000223, B9J08_000269, B9J08_000287, B9J08_000335, B9J08_000431, B9J08_000910, B9J08_000934, B9J08_000960, B9J08_001001, B9J08_001102, B9J08_001194, B9J08_001387, B9J08_001442, B9J08_001561, B9J08_001574, B9J08_001915, B9J08_002009, B9J08_002010, B9J08_002088, B9J08_002223, B9J08_002276,
B9J08_002287, B9J08_002299, B9J08_002399, B9J08_002414, B9J08_002607, B9J08_002647, B9J08_002701, B9J08_002772, B9J08_002969, B9J08_002983, B9J08_003104, B9J08_003130, B9J08_003220, B9J08_003238, B9J08_003245, B9J08_003262, B9J08_003327, B9J08_003361, B9J08_003430, B9J08_003599, B9J08_003667, B9J08_003834, B9J08_003986, B9J08_004049, B9J08_004147,
B9J08_004225, B9J08_004294, B9J08_004319, B9J08_004485, B9J08_004499, B9J08_004524, B9J08_004579, B9J08_004581, B9J08_004588, B9J08_004955, B9J08_005115, B9J08_005161, CDC10, CJI97_000087, CJI97_000103, CJI97_000167, CJI97_000189, CJI97_000216, CJI97_000225, CJI97_000270, CJI97_000288, CJI97_000300, CJI97_000335, CJI97_000371, CJI97_000431,
CJI97_000928, CJI97_000952, CJI97_000964, CJI97_000979, CJI97_001021, CJI97_001162, CJI97_001217, CJI97_001412, CJI97_001429, CJI97_001504, CJI97_001560, CJI97_001736, CJI97_001749, CJI97_001819, CJI97_001830, CJI97_001866, CJI97_001943, CJI97_001958, CJI97_002200, CJI97_002201, CJI97_002279, CJI97_002408, CJI97_002576, CJI97_002661, CJI97_002669,
CJI97_002754, CJI97_002827, CJI97_003040, CJI97_003054, CJI97_003177, CJI97_003202, CJI97_003295, CJI97_003313, CJI97_003320, CJI97_003337, CJI97_003402, CJI97_003434, CJI97_003436, CJI97_003505, CJI97_003520, CJI97_003672, CJI97_003683, CJI97_003742, CJI97_003907, CJI97_003961, CJI97_003975, CJI97_004037, CJI97_004127, CJI97_004210, CJI97_004290,
CJI97_004295, CJI97_004296, CJI97_004357, CJI97_004381, CJI97_004618, CJI97_004847, CJI97_004864, CJI97_004871, CJI97_004873, CJI97_004928, CJI97_004953, CJI97_004967, CJI97_005039, CJI97_005114, CJI97_005199, CJI97_005628, CJI97_005629, RAS1, RHO1

GO term: guanyl nucleotide binding
Binding to a guanyl nucleotide, consisting of guanosine esterified with (ortho)phosphate.
Identifier: GO:0019001
Parent terms: is a purine nucleotide binding
Child terms with annotated genes: guanyl ribonucleotide binding (148)
